GO0071805 potassium ion transmembrane transport
Mus musculus, miEAA, miRWalk GO mature

microRNAs (22):
mmu-let-7b-5p mmu-miR-124-3p mmu-miR-136-5p mmu-miR-140-5p mmu-miR-149-5p mmu-miR-15a-5p mmu-miR-181a-5p mmu-miR-19b-3p mmu-miR-223-3p mmu-miR-24-3p mmu-miR-26a-5p mmu-miR-297a-5p mmu-miR-301b-3p mmu-miR-30e-5p mmu-miR-340-5p mmu-miR-34b-5p mmu-miR-362-5p mmu-miR-425-5p mmu-miR-541-5p mmu-miR-758-3p mmu-miR-7b-5p mmu-miR-9-5p
